# neurogenesis

Organism: Danio rerio
Source: Gene Ontology annotations
Aspect: biological process
Further genes annotated only to more specific terms: 742
Evidence codes: IBA biological aspect of ancestor; IEA electronic annotation; IGI genetic interaction; IMP mutant phenotype; ISS sequence or structural similarity

Generation of cells within the nervous system.

Genes annotated directly (17):
- adnpb (activity dependent neuroprotector homeobox b): involved in, IGI with adnpa PMID:32533114
- adsl (adenylosuccinate lyase): acts upstream of or within, IMP PMID:35133277
- cdk10 (cyclin dependent kinase 10): acts upstream of or within, IMP PMID:23902762
- chac1 (ChaC glutathione specific gamma-glutamylcyclotransferase 1): involved in, ISS
- dla (deltaA): acts upstream of or within, IMP PMID:10074451; IMP PMID:10851132
- dnmt3bb.2 (DNA methyltransferase 3 beta, tandem duplicate b.2): acts upstream of or within, IGI with ZFIN:ZDB-MRPHLNO-050809-5, ZFIN:ZDB-MRPHLNO-060214-6 PMID:19946145; IGI with ZFIN:ZDB-MRPHLNO-050809-5, ZFIN:ZDB-MRPHLNO-100524-11 PMID:19946145; IMP PMID:19946145
- il4r.1 (interleukin 4 receptor, tandem duplicate 1): acts upstream of or within, IMP PMID:27760324
- kif11 (kinesin family member 11): acts upstream of or within, IMP PMID:24370453
- kmt2a (lysine methyltransferase 2A): acts upstream of or within, IMP PMID:25284327
- lef1 (lymphoid enhancer binding factor 1): acts upstream of or within, IGI with ZFIN:ZDB-MRPHLNO-050809-5, ZFIN:ZDB-MRPHLNO-060214-6 PMID:19946145; IGI with ZFIN:ZDB-MRPHLNO-050809-5, ZFIN:ZDB-MRPHLNO-100524-11 PMID:19946145; IGI with ZFIN:ZDB-MRPHLNO-060214-6, ZFIN:ZDB-MRPHLNO-100524-9 PMID:19946145; IGI with ZFIN:ZDB-MRPHLNO-100524-11, ZFIN:ZDB-MRPHLNO-100524-9 PMID:19946145
- mib1 (MIB E3 ubiquitin protein ligase 1): acts upstream of or within, IMP PMID:9007238
- nr6a1a (nuclear receptor subfamily 6, group A, member 1a): involved in, ISS
- nr6a1b (nuclear receptor subfamily 6, group A, member 1b): involved in, ISS
- p2rx3a (purinergic receptor P2X, ligand-gated ion channel, 3a): acts upstream of or within, IMP PMID:19529983
- pcsk9 (proprotein convertase subtilisin/kexin type 9): acts upstream of or within, IMP PMID:16893422
- psen2 (presenilin 2): acts upstream of or within, IMP PMID:19563801
- tpp1 (tripeptidyl peptidase I): acts upstream of or within, IMP PMID:23587805

Genes annotated directly: involved in, IBA (20):
- btbd6b (BTB domain containing 6b)
- fgf8a (fibroblast growth factor 8a)
- tacc1 (transforming, acidic coiled-coil containing protein 1)
- fgf11b (fibroblast growth factor 11b)
- btbd3b (BTB domain containing 3b)
- fgf1a (fibroblast growth factor 1a)
- fgf12a (fibroblast growth factor 12a)
- btbd6a (BTB domain containing 6a)
- htt (huntingtin)
- fgf8b (fibroblast growth factor 8b)
- notch1b (notch receptor 1b)
- fgf3 (fibroblast growth factor 3)
- trak1a (trafficking protein, kinesin binding 1a)
- daglb (diacylglycerol lipase, beta)
- btbd3a (BTB domain containing 3a)
- fgf19 (fibroblast growth factor 19)
- fgf17 (fibroblast growth factor 17)
- fgf16 (fibroblast growth factor 16)
- fgf13b (fibroblast growth factor 13b)
- fgf12b (fibroblast growth factor 12b)

Genes annotated directly: involved in, IEA (7):
- nav2a (neuron navigator 2a)
- tenm4 (teneurin transmembrane protein 4)
- kat8 (lysine acetyltransferase 8)
- nav1a (neuron navigator 1a)
- nav2b (neuron navigator 2b)
- nav1b (neuron navigator 1b)
- nav3 (neuron navigator 3)

Shown not to apply (1):
- rest (RE1-silencing transcription factor)

Identifier: GO:0022008
Synonyms: nervous system cell generation
Parent terms: is a cell differentiation; part of nervous system development
Child terms with annotated genes: gliogenesis (98); generation of neurons (693)
